# positive regulation of organelle assembly

Organism: Homo sapiens
Source: Harmonizome dataset GO Biological Process Annotations
Set type: biological process
Association: gene-biological process associations from curated gene annotations
Measurement: association by literature curation

Any process that activates or increases the frequency, rate or extent of organelle assembly. (Gene Ontology, GO_1902117)

Genes (29):
- SDC4 (syndecan 4)
- PAN3 (poly(A) specific ribonuclease subunit PAN3)
- RALB (RAS like proto-oncogene B)
- STX18 (syntaxin 18)
- PDCD6IP (programmed cell death 6 interacting protein)
- CAPG (capping actin protein, gelsolin like)
- PLK4 (polo like kinase 4)
- HAP1 (huntingtin associated protein 1)
- CSF2 (colony stimulating factor 2)
- BMP10 (bone morphogenetic protein 10)
- MYLK3 (myosin light chain kinase 3)
- PROX1 (prospero homeobox 1)
- SRC (SRC proto-oncogene, non-receptor tyrosine kinase)
- CNOT1 (CCR4-NOT transcription complex subunit 1)
- LCP1 (lymphocyte cytosolic protein 1)
- IL5 (interleukin 5)
- CNOT6 (CCR4-NOT transcription complex subunit 6)
- FUZ (fuzzy planar cell polarity protein)
- CNOT6L (CCR4-NOT transcription complex subunit 6 like)
- TNF (tumor necrosis factor)
- EDN1 (endothelin 1)
- ARHGEF5 (Rho guanine nucleotide exchange factor 5)
- ELAPOR1 (endosome-lysosome associated apoptosis and autophagy regulator 1)
- SDC1 (syndecan 1)
- SDCBP (syndecan binding protein)
- CEP295 (centrosomal protein 295)
- VPS4B (vacuolar protein sorting 4 homolog B)
- BBS4 (Bardet-Biedl syndrome 4)
- CNOT2 (CCR4-NOT transcription complex subunit 2)

Link: http://amigo.geneontology.org/amigo/term/GO:1902117
